# coronary vein morphogenesis

Organism: Sus scrofa
Source: Gene Ontology annotations
Aspect: biological process
Evidence codes: IEA electronic annotation

The process in which the anatomical structures of veins of the heart are generated and organized.

Genes annotated directly (1):
- NOTCH1 (notch receptor 1): involved in, IEA

Identifier: GO:0003169
Parent terms: is a venous blood vessel morphogenesis; is a coronary vasculature morphogenesis
